Organism: Homo sapiens
Source: DisGeNET, curated associations
Class: Neoplastic Process

Associated genes (16):
- TP53 (tumor protein p53): score 0.60; CTD; 1 papers
- STAT3 (signal transducer and activator of transcription 3): score 0.40; CTD; 1 papers
- AKT1 (AKT serine/threonine kinase 1): score 0.35; CTD; 1 papers
- BCL6 (BCL6 transcription repressor): score 0.34; CTD; 1 papers
- RHOA (ras homolog family member A): score 0.32; CTD; 1 papers
- STAT5B (signal transducer and activator of transcription 5B): score 0.32; CTD; 1 papers
- KMT2D (lysine methyltransferase 2D): score 0.31; CTD; 1 papers
- DDX3X (DEAD-box helicase 3 X-linked): score 0.30; CTD; 1 papers
- EP300 (EP300 lysine acetyltransferase): score 0.30; CTD; 1 papers
- HRAS (HRas proto-oncogene, GTPase): score 0.30; CTD; 1 papers
- PPARG (peroxisome proliferator activated receptor gamma): score 0.30; CTD; 1 papers
- ARID1A (AT-rich interaction domain 1A): score 0.30; CTD; 1 papers
- KDM1A (lysine demethylase 1A): score 0.30; CTD; 1 papers
- KDM4C (lysine demethylase 4C): score 0.30; CTD; 1 papers
- MGA (MAX dimerization protein MGA): score 0.30; CTD; 1 papers
- ASXL3 (ASXL transcriptional regulator 3): score 0.30; CTD; 1 papers

Disease: T-Cell Lymphoma
UMLS: C0079772
